blood coagulation, intrinsic pathway
Homo sapiens, Gene Ontology annotations

A protein activation cascade that initiates blood coagulation, triggered when Factor XII, prekallikrein (PK) and high-molecular-weight kininogen  (HK) assemble on a suitable surface or polymer. This results in the reciprocal activation of factor XII to Factor XIIa by kallikrein, and PK to kallikrein by Factor XIIa. The resulting generation of Factor XIIa activates Factor XI to Factor XIa, which then converts Factor IX to Factor IXa. Factor IXa converts Factor X to Xa. Factor Xa then initiates the common pathway.

Identifier: GO:0007597
Synonyms: initiation of blood coagulation cascade, contact activation system; initiation of blood coagulation cascade, contact pathway
Parent terms: is a protein activation cascade; part of blood coagulation, fibrin clot formation
Aspect: biological process
Evidence codes: IBA biological aspect of ancestor; IC inferred by curator; IDA direct assay; IPI physical interaction; NAS non-traceable author statement

Genes annotated directly (13):
- APOH (apolipoprotein H): involved in, IDA PMID:4052628
- F11 (coagulation factor XI): involved in, IDA PMID:10823824
- F12 (coagulation factor XII): involved in, IC PMID:18725990; NAS PMID:18725990
- F3 (coagulation factor III, tissue factor): involved in, NAS PMID:18640965
- F7 (coagulation factor VII): involved in, NAS PMID:18640965
- F8 (coagulation factor VIII): involved in, NAS PMID:12524220; NAS PMID:1730085; IBA
- F9 (coagulation factor IX): involved in, NAS PMID:1730085; IDA PMID:8632006
- FLNA (filamin A): involved in, NAS PMID:16293600
- GP1BA (glycoprotein Ib platelet subunit alpha): involved in, IPI PMID:10501658; NAS PMID:16293600; IBA
- GP1BB (glycoprotein Ib platelet subunit beta): involved in, IPI PMID:10501658; NAS PMID:16293600
- GP5 (glycoprotein V platelet): involved in, IPI PMID:10501658; NAS PMID:16293600; IBA
- GP9 (glycoprotein IX platelet): involved in, IPI PMID:10501658; NAS PMID:16293600
- KLKB1 (kallikrein B1): involved in, IDA PMID:874082

Complexes and other annotated entities (10):
- Coagulation factor XIa complex: involved in, IDA PMID:10823824
- Glycoprotein Ib-IX-V-Filamin-A complex: involved in, NAS PMID:16293600
- Coagulation factor VIIIa-IXa complex: involved in, NAS PMID:1730085
- Coagulation factor VIIa - tissue factor complex: involved in, NAS PMID:18640965
- Coagulation factor VIIIa complex, heavy chain variant 2: involved in, NAS PMID:12524220
- Coagulation factor IXa complex: involved in, IDA PMID:8632006
- Kallikrein complex: involved in, IDA PMID:874082
- Coagulation factor XIIa complex: involved in, NAS PMID:18725990
- Coagulation factor VIIIa complex, heavy chain variant 1: involved in, NAS PMID:12524220
- Glycoprotein Ib-IX-V complex: involved in, IPI PMID:10501658
